Organism: Mus musculus
Source: Gene Ontology annotations
Aspect: cellular component
Evidence codes: IEA electronic annotation; ISO sequence orthology; ISS sequence or structural similarity

Genes annotated directly (3):
- Mphosph8 (M-phase phosphoprotein 8): part of, ISS; IEA; ISO
- Tasor2 (transcription activation suppressor family member 2): part of, IEA; ISO
- Pphln1 (periphilin 1): part of, ISS; ISO

GO term: HUSH2 complex
A protein complex that mediates transcriptional silencing of interferon-stimulated genes. In human, it is composed of TASOR2, PPHLN1 and MPHOSPH8.
Identifier: GO:0140286
Parent terms: is a chromatin silencing complex
